Phenotype: cranial nerve VIII
Species: Danio rerio
Database: ZFIN single-gene phenotypes, by affected structure or process
Identifier: ZFA:0000247
Synonyms: auditory nerve; CN-VIII; octaval nerve; statoacoustic nerve
Parent terms: is a cranial nerve
Aspect: zebrafish anatomy

Genes whose perturbation gives this phenotype (7):
- chn1 (chimerin 1): (decreased size) rw0Tg; vu19Tg + MO1-chn1 ZDB-PUB-231019-59
- gjd2a: (synapse absent) gjd2a<fh437/fh437>; zf206Et (AB/TU) ZDB-PUB-170523-6
- slit1a (slit homolog 1a (Drosophila)): (axon mislocalised) zc7Tg + MO1-slit1a + MO4-tp53 ZDB-PUB-150515-7; (defasciculated) zc7Tg + MO1-slit1a + MO4-tp53 ZDB-PUB-150515-7; (axon guidance process quality) zc7Tg + MO1-slit1a + MO4-tp53 ZDB-PUB-150515-7
- robo2 (roundabout, axon guidance receptor, homolog 2 (Drosophila)): (axon mislocalised) zc7Tg + MO4-tp53 + MO5-robo2 ZDB-PUB-150515-7; (axon guidance process quality) zc7Tg + MO4-tp53 + MO5-robo2 ZDB-PUB-150515-7; (defasciculated) zc7Tg + MO4-tp53 + MO5-robo2 ZDB-PUB-150515-7
- slit1b (slit homolog 1b (Drosophila)): (axon mislocalised) zc7Tg + MO1-slit1b + MO4-tp53 ZDB-PUB-150515-7; (defasciculated) zc7Tg + MO1-slit1b + MO4-tp53 ZDB-PUB-150515-7; (axon guidance process quality) zc7Tg + MO1-slit1b + MO4-tp53 ZDB-PUB-150515-7
- eya1 (EYA transcriptional coactivator and phosphatase 1): (decreased thickness) eya1<tm90b/tm90b> ZDB-PUB-041202-4; (increased length) eya1<tm90b/tm90b> ZDB-PUB-041202-4
- gjd1a (gap junction protein delta 1a): (synapse absent) gjd1a<fh436/fh436>; zf206Et (AB/TU) ZDB-PUB-170523-6; (synapse decreased amount) gjd1a<fh436/fh436>; zf206Et (AB/TU) ZDB-PUB-170523-6
